GO0045348 positive regulation of mhc class ii biosynthetic process
Mus musculus, miEAA, miRWalk GO mature

microRNAs (12):
- mmu-miR-449a-5p
- mmu-miR-9-5p
- mmu-let-7e
- mmu-miR-195a-5p
- mmu-miR-146a-5p
- mmu-miR-93-5p
- mmu-let-7e-5p
- mmu-miR-199a-5p
- mmu-miR-7b-5p
- mmu-miR-425-5p
- mmu-miR-466l-3p
- mmu-miR-34a-5p
